Organism: Homo sapiens
Source: Rat Genome Database disease ontology annotations
Evidence codes: IAGP association of genotype and phenotype

Genes annotated directly (1):
- COQ4 (coenzyme Q4): IAGP from ClinVar; IAGP from OMIM; IAGP from ClinVar PMID:16199547; 3 more

Disease: Spastic Ataxia 10, Autosomal Recessive
A slowly progressive movement disorder with a variable age at onset (range infancy to adulthood). Caused by homozygous or compound heterozygous mutation in the COQ4 gene on chromosome 9q34.
Identifier: DOID:9006071
Synonyms: SPAX10
Parent terms: is a spastic ataxia
